Organism: Homo sapiens
Source: Harmonizome dataset DISEASES Text-mining Gene-Disease Association Evidence Scores
Set type: disease
Association: gene-disease associations from automated text-mining of biomedical literature
Measurement: association by text-mining

Genes (66):
- GNAS (GNAS complex locus)
- PTH (parathyroid hormone)
- STX16 (syntaxin 16)
- GNA15 (G protein subunit alpha 15)
- GNA11 (G protein subunit alpha 11)
- ADCY2 (adenylate cyclase 2)
- GHRH (growth hormone releasing hormone)
- CAPRIN2 (caprin family member 2)
- TRH (thyrotropin releasing hormone)
- PTHLH (parathyroid hormone like hormone)
- SNU13 (small nuclear ribonucleoprotein 13)
- WDR20 (WD repeat domain 20)
- FARP2 (FERM, ARH/RhoGEF and pleckstrin domain protein 2)
- STK25 (serine/threonine kinase 25)
- SNRPN (small nuclear ribonucleoprotein polypeptide N)
- ETV2 (ETS variant transcription factor 2)
- CALCA (calcitonin related polypeptide alpha)
- DNMT3L (DNA methyltransferase 3 like)
- PRKAR1A (protein kinase cAMP-dependent type I regulatory subunit alpha)
- LYPLA1 (lysophospholipase 1)
- ALPG (alkaline phosphatase, germ cell)
- ALPP (alkaline phosphatase, placental)
- ALPL (alkaline phosphatase, biomineralization associated)
- D2HGDH (D-2-hydroxyglutarate dehydrogenase)
- PDE4D (phosphodiesterase 4D)
- GNAZ (G protein subunit alpha z)
- ZFP57 (ZFP57 zinc finger protein)
- CHRNG (cholinergic receptor nicotinic gamma subunit)
- GPR35 (G protein-coupled receptor 35)
- MC4R (melanocortin 4 receptor)
- CYCS (cytochrome c, somatic)
- BGLAP (bone gamma-carboxyglutamate protein)
- GET1 (guided entry of tail-anchored proteins factor 1)
- PRLH (prolactin releasing hormone)
- SUCLG1 (succinate-CoA ligase GDP/ADP-forming subunit alpha)
- NLRP2 (NLR family pyrin domain containing 2)
- GCG (glucagon)
- HDAC4 (histone deacetylase 4)
- ROBO4 (roundabout guidance receptor 4)
- ADGRL4 (adhesion G protein-coupled receptor L4)
- TSHR (thyroid stimulating hormone receptor)
- OPA1 (OPA1 mitochondrial dynamin like GTPase)
- KIF1A (kinesin family member 1A)
- NLRP7 (NLR family pyrin domain containing 7)
- PRL (prolactin)
- TWIST2 (twist family bHLH transcription factor 2)
- GHRHR (growth hormone releasing hormone receptor)
- PLAGL1 (PLAG1 like zinc finger 1)
- GPC1 (glypican 1)
- POMC (proopiomelanocortin)
- ARG2 (arginase 2)
- GRB10 (growth factor receptor bound protein 10)
- REN (renin)
- NR0B1 (nuclear receptor subfamily 0 group B member 1)
- CYP27B1 (cytochrome P450 family 27 subfamily B member 1)
- EN1 (engrailed homeobox 1)
- SHOX (SHOX homeobox)
- ADO (2-aminoethanethiol dioxygenase)
- BMP4 (bone morphogenetic protein 4)
- MN1 (MN1 proto-oncogene, transcriptional regulator)
- CAPN10 (calpain 10)
- PDCD1 (programmed cell death 1)
- NR5A1 (nuclear receptor subfamily 5 group A member 1)
- TEF (TEF transcription factor, PAR bZIP family member)
- SPARC (secreted protein acidic and cysteine rich)
- NOG (noggin)

Gene list: pseudohypoparathyroidism
OMIM mapping confirmed by DO. [SN]. (Human Disease Ontology, DOID_4184)
